Organism: Drosophila melanogaster
Source: Gene Ontology annotations
Aspect: biological process
Evidence codes: IMP mutant phenotype

Genes annotated directly (3):
- east (enhanced adult sensory threshold): involved in, IMP PMID:12665554
- uno (univalents only): involved in, IMP (part of male meiosis I) PMID:33001976
- Mps1 (Monopolar spindle 1): involved in, IMP PMID:15823541

GO term: achiasmate meiosis I
The first division of meiosis in which homologous chromosomes are paired and segregated from each other, occurring in the constitutive absence of chiasmata.
Identifier: GO:0000705
Synonyms: achiasmate meiosis I nuclear division
Parent terms: is a meiosis I
